BUPIVACAINE
Homo sapiens, Probes & Drugs

Targets (14):
- CYP2D6 (cytochrome P450 family 2 subfamily D member 6 (gene/pseudogene)): cellular pActivity 6.4
- CYP3A4 (cytochrome P450 family 3 subfamily A member 4): biochemical pActivity 4.5
- KCNA5 (potassium voltage-gated channel subfamily A member 5): blocker; biochemical pActivity 5.4
- KCND3 (potassium voltage-gated channel subfamily D member 3): blocker; biochemical pActivity 4.25
- KCNH2 (potassium voltage-gated channel subfamily H member 2): biochemical pActivity 4.96; cellular pActivity 4.5
- KCNK3 (potassium two pore domain channel subfamily K member 3): cellular pActivity 4.39
- KCNK9 (potassium two pore domain channel subfamily K member 9): cellular pActivity 4.0
- PTGER1 (prostaglandin E receptor 1): other
- SCN10A (sodium voltage-gated channel alpha subunit 10): inhibitor
- SCN1A (sodium voltage-gated channel alpha subunit 1): biochemical pActivity 5.27
- SCN2A (sodium voltage-gated channel alpha subunit 2): biochemical pActivity 5.27
- SCN3A (sodium voltage-gated channel alpha subunit 3): biochemical pActivity 5.27
- SCN4A (sodium voltage-gated channel alpha subunit 4): blocker; drug target
- SCN5A (sodium voltage-gated channel alpha subunit 5): blocker; biochemical pActivity 4.91
